# PMC8596853-41586 2021 4103 MOESM4 ESM.xlsx-ST12-Unnamed 2 KLF6

Organism: Homo sapiens
Source: Enrichr library Rummagene transcription factors
Set type: gene sets mined from supplementary tables of open-access papers
Resource: https://rummagene.com/

Genes (135):
GGTLC2, CSF2RB, GPLD1, RPL3L, ANGPTL3, PFKM, CRP, CST3, GPT, OSGIN1, GGT1, GGT3P, LIPG, ATP11C, G6PC2, INSR, ANGPTL7, XDH, LRP1, DHCR7, GNB1, TET2, SPTA1, CLNK, EPB42,
IL33, ALDH1L1, ALDH5A1, LIPC, ABCA1, GIGYF1, AGER, PDZK1P1, NPHS1, EPB41, HAL, CAPN1, CST9LP1, MROH2A, FHOD3, SAG, ALPL, APOB, ALOX15, SLC25A45, CST9L, ANK1, NPC1L1, EPX, ADH1C,
MICOS10-NBL1, TTN, ANGPTL4, PIEZO1, AXL, SLC4A1, CST9, SPTB, DBH, CNNM1, APOC3, NECTIN2, GGTLC1, ZFAT, ARHGEF16, G6PC1, POR, SLC2A9, ALDOB, NFAT5, IRS1, NHERF2, SLC6A19, MAMDC2, DGKD,
SRSF2, GGT2P, TFR2, TMEM236, RHAG, CABIN1, ZNF880, CHEK2, PDZK1, PCSK9, HMCN1, SCUBE3, CD36, SCARB1, IL17RA, JAK2, SH2B3, ADH1B, NR1H4, GOT1, SLC30A8, USP40, PLA2G12A, PLIN1, FAM234A,
SHBG, PKD1, GGTLC3, SLC22A12, ASXL1, SLC7A9, CEBPE, INSC, S1PR4, GATA5, SYNJ2, SNX17, SEMA4G, LRP2, ADH1A, C2, NBL1, EXOC3L4, LDLR, RRBP1, HK1, GBGT1, PLD1, NR1H3, ANGPTL8,
ABCC3, PDE3B, ASGR1, SLC5A2, HSPG2, SH2D5, HKDC1, PKHD1, DNMT3A, ABCB11

Study: PMC8596853
